Compound: AE9C90CB
Species: Homo sapiens
Database: DGIdb

Targets (4):
- CHRM2 (cholinergic receptor muscarinic 2): inhibitor; GuideToPharmacology
- CHRM3 (cholinergic receptor muscarinic 3): inhibitor; GuideToPharmacology
- CHRM4 (cholinergic receptor muscarinic 4): inhibitor; GuideToPharmacology
- CHRM5 (cholinergic receptor muscarinic 5): inhibitor; GuideToPharmacology
